Organism: Candidozyma auris
Source: Gene Ontology annotations
Aspect: biological process
Evidence codes: IEA electronic annotation

Genes annotated directly (1):
- B9J08_005231: acts upstream of or within, IEA

Further genes annotated to more specific terms (5):
B9J08_000613, B9J08_000740, B9J08_004561, CJI97_002269, CJI97_005313

GO term: L-glutamine metabolic process
The chemical reactions and pathways involving glutamine, 2-amino-4-carbamoylbutanoic acid.
Identifier: GO:0006541
Synonyms: glutamine metabolism
Parent terms: is a proteinogenic amino acid metabolic process
Child terms with annotated genes: L-glutamine catabolic process (2); ammonia assimilation cycle (3)
